L838417
Homo sapiens, DGIdb

Targets (4):
- GABRA1 (gamma-aminobutyric acid type A receptor subunit alpha1): modulator; GuideToPharmacology
- GABRA2 (gamma-aminobutyric acid type A receptor subunit alpha2): modulator; GuideToPharmacology
- GABRA3 (gamma-aminobutyric acid type A receptor subunit alpha3): modulator; GuideToPharmacology
- GABRA5 (gamma-aminobutyric acid type A receptor subunit alpha5): modulator; GuideToPharmacology
